Golgi vesicle uncoating
Caenorhabditis elegans, Gene Ontology annotations

The process in which Golgi vesicle coat proteins are depolymerized, and released for reuse.

Identifier: GO:0048212
Synonyms: Golgi vesicle coat depolymerization; Golgi vesicle coat protein depolymerization; Golgi-derived vesicle uncoating
Parent terms: is a vesicle uncoating; part of Golgi vesicle transport
Aspect: biological process
Evidence codes: IMP mutant phenotype

Genes annotated directly (1):
- unc-26 (Synaptojanin): involved in, IMP PMID:10931870
